Organism: Homo sapiens
Source: Enrichr library Rummagene signatures
Set type: gene sets mined from supplementary tables of open-access papers
Resource: https://rummagene.com/

Labelled up (16):
- CEBPZ (CCAAT enhancer binding protein zeta)
- FOXD3 (forkhead box D3)
- FOXO3 (forkhead box O3)
- FOXO4 (forkhead box O4)
- FOXQ1 (forkhead box Q1)
- HSF2 (heat shock transcription factor 2)
- MSX1 (msh homeobox 1)
- NFE2 (nuclear factor, erythroid 2)
- NR6A1 (nuclear receptor subfamily 6 group A member 1)
- PITX2 (paired like homeodomain 2)
- PPARG (peroxisome proliferator activated receptor gamma)
- RBPJ (recombination signal binding protein for immunoglobulin kappa J region)
- SP3 (Sp3 transcription factor)
- STAT6 (signal transducer and activator of transcription 6)
- TTF1 (transcription termination factor 1)
- ZIC1 (Zic family zinc finger 1)

Gene list: PMC4496176-oncotarget-06-8687-s003.xls-prostate Up-Regulated-05210 Colorectal Cancer 30
Study: PMC4496176
